Transcription factor: PHO4 (phosphate-sensing transcription factor PHO4)
Organism: Saccharomyces cerevisiae
Source: TFLink, small- and large-scale evidence

Targets (1249):
ABF2, ABM1, ABZ2, ACB1, ACC1, ACF2, ACH1, ACO1, ACO2, ACS1, ACS2, ADD66, ADE12, ADE13, ADE16, ADE17, ADH4, ADK1, ADO1, ADP1, ADR1, ADY2, ADY4, AFG2, AFG3,
AFR1, AFT1, AGA2, AGP2, AGX1, AHP1, AIM25, AIM29, AIM3, AIM46, AKR1, ALD2, ALD3, ALD5, ALG1, ALG13, AMD2, AME1, APD1, APE4, APL1, APM4, APS2, APS3, APT2,
AQY2, ARA2, ARB1, ARC19, ARC35, ARD1, ARE1, ARE2, ARF2, ARG1, ARG3, ARG4, ARG7, ARG80, ARG82, ARL1, ARL3, ARN2, ARO2, ARO3, ARO7, ARO8, ARO9, ARP1, ARP2,
ARP6, ASF1, ASG7, ASI1, ASK10, ASN1, ASN2, AST2, ATF1, ATG14, ATG19, ATG22, ATG27, ATG31, ATG41, ATO3, ATP1, ATP14, ATP16, ATP17, ATP25, ATP7, AUA1, AXL1, AYR1,
BAR1, BCK2, BEM2, BER1, BFR1, BMH2, BMS1, BNA2, BNA4, BNA7, BNI4, BNI5, BOP2, BOP3, BPH1, BRL1, BSC5, BST1, BTT1, BUD19, BUD28, BUD31, BUD7, BUL1, BUL2,
BUR6, CAB4, CAF16, CAF40, CAP1, CAR1, CBC2, CBF1, CBP2, CBR1, CBT1, CCC1, CCC2, CCL1, CCT4, CCT6, CCW22, CDA1, CDC10, CDC12, CDC13, CDC15, CDC19, CDC20, CDC26,
CDC3, CDC33, CDC34, CDC4, CDC60, CFT2, CHA1, CHD1, CHO1, CIC1, CIN1, CIN2, CIS3, CIT1, CIT2, CKB2, CLB2, CLB5, CLN2, CLN3, CMD1, CMK2, CNS1, COG2, COG3,
COG8, COQ6, COQ9, COS1, COS2, COS3, COS8, COX11, COX12, COX19, COX5A, CPA1, CPR1, CPR6, CPR8, CPS1, CQD2, CRH1, CRP1, CRS5, CRZ1, CSN9, CST6, CTF13, CTF19,
CTF8, CTK1, CTK2, CTR2, CTS1, CTT1, CUE4, CUL3, CUP1-1, CUP1-2, CUP9, CWC21, CWP1, CWP2, CYC1, CYC3, CYC8, CYK3, CYR1, DAL3, DAL4, DAL5, DAN1, DAN4, DBP3,
DBP8, DCD1, DCG1, DCS2, DCV1, DDP1, DFM1, DFR1, DGK1, DIA3, DIP5, DJP1, DMA1, DMA2, DNF2, DNF3, DOG1, DPH6, DPL1, DSE2, DSE4, DSK2, DST1, DUG1, DUG3,
DUR1, DUR3, DYS1, ECL1, ECM14, ECM4, EDC1, EDC2, EFB1, EFM1, EFM4, EGD2, ELA1, ELO1, ELP6, EMC4, EMP24, ENA1, ENB1, ENO1, ENO2, ENP2, ENT4, ENT5, EPT1,
ERC1, ERG10, ERG20, ERG8, ERO1, ERP2, ERP5, ERV14, ERV41, EST1, ETP1, ETR1, FAA1, FAF1, FAR1, FAR3, FAS1, FAS2, FBP1, FCF1, FCY1, FEX1, FIT2, FIT3, FLC3,
FLO1, FLO10, FLO11, FLO5, FLO9, FMC1, FMO1, FMP23, FMP27, FMS1, FOB1, FOL2, FPK1, FRE1, FRE3, FRE6, FRE8, FSH2, FSH3, FTH1, FUM1, FUR1, FUS1, FYV5, FYV6,
GAL2, GAS1, GAS2, GAS3, GAT1, GAT2, GCD10, GCD6, GCD7, GCN2, GCN20, GCV2, GDE1, GDH1, GDT1, GET3, GET4, GEX1, GFD1, GGA2, GID7, GIP4, GIS4, GIT1, GLD1,
GLN1, GLR1, GLY1, GMC1, GND2, GNT1, GOS1, GPA1, GPD1, GPG1, GPH1, GPI13, GPI19, GPM2, GPP2, GPT2, GPX2, GRE2, GRX1, GRX2, GRX3, GSC2, GSP1, GTR1, GUP2,
GVP36, HAA1, HAM1, HAP3, HAS1, HBS1, HCM1, HEF3, HEH2, HEM13, HHF1, HHT1, HIR1, HIS1, HIS2, HIT1, HMO1, HMS2, HNT1, HNT3, HOM3, HOR7, HOS2, HOS4, HOT13,
HPC2, HPF1, HRI1, HRT1, HSH49, HSP12, HSP150, HSP26, HSP32, HSP33, HTA1, HTB2, HTZ1, HXK1, HXT10, HXT5, HXT6, HXT7, HYP2, ICP55, ICT1, ICY1, IDH1, IDI1, IDP1,
IES6, IFA38, IGO2, IKI1, ILV1, ILV3, ILV5, ILV6, IME1, IME2, IMG2, IMP1, IMP3, INA22, INH1, INM1, INO1, IPI1, IRA1, IRC16, IRC22, IRC25, IRC4, IRC8, IRE1,
ISC1, ISC10, ISD11, ISU1, ITC1, IZH2, IZH4, KCS1, KEX1, KIP3, KNH1, KRE1, KRE2, KRE33, KRE5, KTR2, KTR5, KTR7, KXD1, LAA1, LAG2, LAM1, LCL1, LDB16, LEE1,
LEU1, LEU2, LEU3, LEU4, LGE1, LIN1, LIP1, LIP5, LNP1, LPX1, LSB5, LSG1, LSM12, LSM3, LSM5, LSM8, LSP1, LST4, LTE1, LTV1, MAE1, MAF1, MAK16, MAL32, MAM1,
MAP1, MBF1, MCA1, MCH5, MCM3, MCP1, MDH1, MDM35, MDM38, MDS3, MDY2, MED2, MED6, MED7, MEF2, MEI4, MEP3, MET13, MET14, MET17, MF(ALPHA)1, MFA1, MFA2, MGR1, MGR3,
MIC19, MIG1, MIG3, MIM1, MIP6, MIX14, MIX23, MKT1, MLH2, MLH3, MMF1, MNN1, MNN4, MNT3, MOG1, MOT2, MPC1, MPC2, MPS3, MRE11, MRH1, MRK1, MRP4, MRP8, MRPL10,
MRPL3, MRPL4, MRPL6, MRPS17, MRPS35, MRX7, MSA1, MSH1, MSH4, MSI1, MSP1, MSR1, MSS1, MSS4, MSS51, MST28, MTC6, MTC7, MTG1, MTG2, MTQ1, MTQ2, MUM3, MUP3, MYO4,
NAB3, NAM2, NAP1, NCP1, NCR1, NCS2, NEO1, NET1, NHP10, NIT1, NIT3, NMA1, NMD3, NNF2, NNT1, NOC2, NOP10, NOP16, NOT5, NPR3, NPT1, NRG1, NRG2, NRP1, NSE4,
NSG1, NTG1, NUD1, NUP120, NUP192, NUP2, NUT2, NVJ1, OAR1, OCA4, OCH1, OLI1, OM45, OPI3, OPY2, ORC6, ORM2, OSH7, OTU2, OXA1, OYE2, PAB1, PAC2, PAD1, PAH1,
PAN2, PAN5, PAU20, PAU22, PBI2, PBY1, PCA1, PCH2, PCI8, PCL1, PCL10, PCL5, PCT1, PDC1, PDC6, PDI1, PDR11, PDR15, PDR16, PDR17, PDR18, PDR8, PDS5, PEP7, PEP8,
PET122, PET20, PET309, PEX1, PEX25, PEX27, PEX28, PEX31, PEX4, PFK27, PFS1, PGD1, PGK1, PGM2, PHM6, PHM8, PHO11, PHO12, PHO2, PHO23, PHO3, PHO4, PHO5, PHO8, PHO81,
PHO84, PHO85, PHO86, PHO87, PHO89, PHO91, PIH1, PIL1, PIM1, PIS1, PKC1, PKP2, PLB3, PLC1, PMD1, PMI40, PMP1, PMT7, POA1, POG1, POL4, POP4, POR1, POR2, PPA2,
PPE1, PPN1, PPT1, PRD1, PRE10, PRE5, PRE6, PRE9, PRI1, PRM2, PRM7, PRP39, PRY1, PRY2, PSF2, PSH1, PST1, PTC5, PTC7, PTH1, PTK1, PTK2, PTP3, PUB1, PUF3,
PUP2, PUP3, PUT4, PWP1, PYC1, PYC2, PYK2, QCR6, QDR2, QDR3, QRI7, RAD16, RAD18, RAD2, RAD33, RAD34, RAD6, RAD7, RAM2, RAP1, RAS2, RBD2, RCF2, RCK1, RCN2,
RDI1, RDS1, RDS2, REC8, REG2, RET3, RFA1, RFA2, RFA3, RFS1, RGC1, RGI2, RHB1, RHO2, RIB4, RIM101, RIM11, RIX1, RIX7, RKM1, RKM5, RKR1, RLP7, RMD6, RMI1,
RNA1, RNH203, ROG1, RPA135, RPA14, RPA34, RPB3, RPC10, RPE1, RPF1, RPF2, RPL10, RPL11B, RPL12A, RPL12B, RPL13A, RPL13B, RPL14A, RPL14B, RPL15A, RPL15B, RPL16A, RPL16B, RPL17A, RPL17B,
RPL18A, RPL1A, RPL20A, RPL20B, RPL21A, RPL21B, RPL22A, RPL23B, RPL24A, RPL24B, RPL25, RPL26A, RPL26B, RPL27A, RPL28, RPL29, RPL30, RPL31A, RPL31B, RPL32, RPL33A, RPL33B, RPL34B, RPL35B, RPL36A,
RPL36B, RPL37B, RPL38, RPL40A, RPL40B, RPL42A, RPL43B, RPL5, RPL6A, RPL6B, RPL7A, RPL7B, RPL8B, RPL9B, RPN1, RPN10, RPN11, RPN13, RPP1, RPP1A, RPR2, RPS11A, RPS12, RPS13, RPS16B,
RPS17B, RPS18A, RPS19A, RPS19B, RPS1A, RPS1B, RPS20, RPS21A, RPS21B, RPS22A, RPS22B, RPS23B, RPS25A, RPS25B, RPS26B, RPS27A, RPS27B, RPS28B, RPS29B, RPS3, RPS30A, RPS31, RPS4A, RPS4B, RPS5,
RPS6A, RPS6B, RPS7B, RPS8A, RPS8B, RPS9A, RPS9B, RPT2, RPT6, RRN5, RRP17, RRP4, RRP42, RRP6, RRT15, RRT5, RSA3, RSC8, RSC9, RSM10, RSM26, RSN1, RSP5, RTC3, RTG3,
RTT107, RVS161, SAC6, SAG1, SAK1, SAM4, SAP185, SAP190, SAP4, SAR1, SAT4, SBA1, SBP1, SCP1, SCS2, SCS3, SCT1, SCW10, SDC1, SDH2, SDH8, SDP1, SDT1, SEC1, SEC14,
SEC18, SEC22, SEC27, SEC28, SEC53, SEC59, SEC6, SEC7, SEC72, SEG2, SEH1, SEM1, SES1, SET1, SET3, SET5, SET6, SEY1, SFB3, SFK1, SGA1, SGO1, SGT2, SHB17, SHE9,
SHM2, SHR5, SHU1, SIF2, SIL1, SIP1, SIS2, SIT1, SKG6, SKN1, SKN7, SKP2, SKS1, SKY1, SLO1, SLU7, SLX9, SMA2, SMC6, SMF1, SNA2, SNA3, SND1, SND2, SNO1,
SNO2, SNT2, SNX4, SNZ1, SOL4, SOP4, SOR1, SPC25, SPC3, SPI1, SPL2, SPO11, SPO12, SPO16, SPO19, SPO22, SPO77, SPP381, SPS100, SPT16, SPT20, SPT23, SRO9, SRP102, SRS2,
SRT1, SRV2, SSA1, SSA4, SSE2, SSF1, SSN3, SSO1, SSP1, SST2, SSZ1, STB1, STB3, STB5, STD1, STE6, STM1, STO1, STP22, STT4, STU1, SUC2, SUI1, SUI3, SUR1,
SUR2, SUT2, SVP26, SVS1, SWC3, SWI1, SYM1, SYN8, SYT1, TAD2, TAF6, TAL1, TAM41, TAO3, TAP42, TCB1, TCD1, TCM62, TCO89, TDA1, TDA2, TDA9, TDH1, TDH3, TEA1,
TEM1, TEN1, TES1, TFC4, TFC6, TFS1, THG1, THI11, THI20, THI4, THP2, THR4, TIF3, TIF34, TIF4631, TIF5, TIM10, TIM54, TIM9, TIP1, TIP20, TIR1, TIR3, TIR4, TIS11,
TKL2, TMA10, TMA108, TMC1, TOS6, TPO1, TPP1, TPT1, TRE1, TRK2, TRM2, TRM732, TRM8, TRM82, TRP1, TRR2, TSC10, TSC13, TSR1, TSR4, TUB2, TUB3, TUF1, TVP38, TY1A-A,
TY1A-DR2, TY1A-DR3, TY1A-DR5, TY1A-GR3, TY1A-LR3, TY1A-ML1, TY1A-ML2, TY1A-MR1, TY1A-OR, TY1A-PR1, TY1B-DR3, TY1B-DR5, TY1B-GR3, TY1B-LR3, TY1B-ML1, TY1B-ML2, TY1B-MR1, TY1B-OR, TY1B-PR1, TY2A-DR1, TY2A-DR3, TY2A-F, TY2A-OR1, TY2B-DR1, TY2B-DR3,
TY2B-F, TY2B-OR1, TY4A-J, TY5A, TYE7, TYR1, TYW3, UBA2, UBA4, UBC11, UBC12, UBC4, UBC6, UBC7, UBC8, UBP14, UBP8, UBP9, UBX3, UGA1, UGA3, UGA4, UGP1, UIP3, ULI1,
ULP1, ULS1, URA1, URA10, URA3, URA4, USA1, UTP11, UTP20, UTP22, UTP7, UTP9, UTR5, VAC17, VAM3, VAM6, VBA4, VBA5, VFA1, VHR1, VID24, VIK1, VIP1, VMA16, VMA22,
VMA3, VMA4, VMA6, VMA7, VMA8, VMA9, VMR1, VOA1, VPH2, VPS1, VPS13, VPS29, VPS53, VPS55, VPS71, VPS74, VPS8, VPS9, VRG4, VTC1, VTC2, VTC3, VTC4, VTH1, WHI2,
WHI4, WRS1, WTM1, WTM2, WWM1, XKS1, XRN1, YAP1801, YAP1802, YAP3, YAT1, YCH1, YCK1, YET1, YET2, YFH1, YFT2, YGK1, YGK3, YGP1, YHB1, YHI9, YHK8, YHP1, YIH1,
YIP3, YKU70, YKU80, YLF2, YMR1, YNG1, YNG2, YOP1, YPK2, YPS1, YPS3, YPS5, YPT7, YRF1-1, YRF1-6, YRO2, YRR1, YTA6, YUH1, YVC1, ZAP1, ZPS1, ZRG17, ZWF1
